Organism: Homo sapiens
Source: Harmonizome dataset JASPAR Predicted Human Transcription Factor Targets 2025
Set type: transcription factor
Association: target gene-transcription factor associations predicted using known transcription factor binding site motifs
Measurement: association by computational motif search

Genes (2500):
ZDHHC4, H4C15, H3C7, GSTP1, OPN1MW3, PSMA7, BCL11B, ANTXR2, ASDURF, SLC35G6, SPATA31A3, H2BC4, PSKH2, CD163L1, ATIC, FANCG, OR1L8, SYT17, MAPK7, PCDHA6, LRRC37A3, SPRR2E, CFHR5, AGR2, YY2,
SPDYE8, GPATCH1, RYBP, MS4A12, MPZ, GPR65, TMLHE, DYDC2, OR8H1, STEAP2, PCDHA5, WFDC11, TRIM49D2, CRYGS, PDHX, MAP9, NIBAN2, KLRC2, HBB, SEPTIN8, MIER3, TMEM202, OR10G8, EFCAB9, VN1R1,
H2AC11, PLA2G1B, GPR34, ZSCAN9, RGS18, FAM25G, RAB37, HTR3E, PGAP6, LRRC31, LILRB1, COL5A2, RFTN2, SPDYE16, SLCO1B3, OR5K1, OR12D3, CDSN, SCARA3, S100PBP, EXOSC3, MSANTD3-TMEFF1, ZIM3, PYDC1, CFLAR,
AIFM2, SLAMF7, SPNS1, BMPR1A, XRCC5, MUC20, PRR20E, COX7B2, TAAR1, IRF1, OR10G4, CP, CLASRP, FKBP1B, WDCP, SRRM5, TMIGD1, MAP2K5-DT, OR52N4, OR5T3, GPT2, ITGB5, SPATA31A7, BPNT1, NME9,
PRDM9, ADH7, BABAM1, SYT1, LAP3, CTAGE8, CGN, SPATA31A1, SPATA31A5, CDPF1, TMEM154, OR13A1, CALR3, CPHXL2, TARM1, FUT5, MBLAC1, COX5A, HSD17B3, PPP1R15A, TTR, KHDC1L, NEIL2, CFI, SMR3A,
MMP12, GADD45G, SERPINE3, BASP1, PIGB, SCN1A, PI4K2A, PHGDH, STIP1, COMMD3-BMI1, COMMD3, NAPEPLD, SERPINE1, AKNA, OR7G2, SPATA21, RNASE6, CDK12, MAVS, SPDYE18, CENPS-CORT, GTF2IRD2B, SLITRK6, GYPE, UGT2B10,
GOLGA1, HELLS, TMPRSS11F, PCDHGA5, CUL4B, SUCNR1, UHMK1, OR2G6, SERPINI2, TAB1, GRAMD1C, CMC4, SLC5A4, PPP2R3B, TOR1AIP1, CABS1, REPIN1, JAKMIP2, OR4F17, EQTN, DDB2, BRS3, PAFAH1B1, H2AC4, BORCS7,
IBA57, OR2L3, DDX19A, UGT2A3, GPHN, KANSL1, RNLS, ZNF687, PLA2G4C, CRISP1, AKR1C1, FURIN, PITRM1, MOK, OR6C6, IDS, SPATA31A6, GNB2, ASB11, PKN2, SPATA31C1, ANKFN1, FBXO16, PHF6, MICA,
FIP1L1, GABPB2, CDC42SE1, P2RY12, CEMIP2, GJA9, CTRC, NUDT19, OR4D10, SSR3, PMPCB, MEIOB, KLHL12, MGME1, MOGAT1, SPINT2, PRMT6, PRPF3, ACTN4, FRRS1, OOSP2, SLN, CDCA4, VCAM1, CLPTM1,
PCLAF, VWC2, TMCO2, FAM170A, FZD9, TPSB2, CDKN3, THSD1, TRIM48, CD200, ABCC10, COX7A2L, OR10A2, SMPDL3B, ZBTB5, RAP1B, SLC17A4, UPK1B, PDPK1, EFCAB13, LEUTX, MCTS2, BUB1B-PAK6, MAGEB18, PPCDC,
ZNF487, RAB27A, PIGBOS1, EPX, ACSM5, CTSK, MRPL13, MID1IP1, PADI3, NOTO, TAX1BP1, VAMP7, MRPS17, PLAC8L1, ATG5, CDKL4, NIPSNAP2, RNF212B, EIF2AK1, TP53BP1, MAGOHB, IL9R, MFSD11, DEFB108B, LRRC2,
VEGFD, NPIPB7, RBMXL2, ABCA10, ALG13, ZC3H12B, ZC4H2, EVI5, TDRD7, SLC2A11, PRL, NOL6, BAG3, TCEAL6, BPIFA1, DLC1, KRTAP7-1, ABCA6, CYLC2, H2BN1, CEP44, OR4L1, MTRFR, AFF1, MYC,
HMGCL, OR14A16, ZNF221, HMSD, HNF1A, PELI2, ATP23, ANKRD30B, ZNF713, RBP7, FKBP7, PRAMEF26, TEX50, ABCA9, AGR3, PMP2, COPS5, ATP6V0D2, BAZ2B, SLC25A46, NOSTRIN, HYAL4, LIPI, CD53, RNF128,
TNFSF15, RRAS2, SLC35A3, ZNF521, THSD4, SMIM31, FANCM, OR56B4, APEX1, TJP3, SPATA12, SLC4A9, SPAG4, OR2L2, CCZ1B, HLA-DQB2, COL6A5, SEPSECS, PCYOX1, KLHDC1, CPAMD8, SRGAP1, EVI2B, KRTAP10-11, SERPINA3,
GRID2IP, MKRN3, NPEPPS, NME2, TBP, PLEKHM2, MED13, TLR1, TLR6, GJE1, TIMELESS, TRIP4, ERMP1, MRPL4, COIL, ATAT1, DIS3L, SELENOP, FAM9B, KCTD6, LPO, PRR27, PHYH, RAB11A, PACRG,
OR3A1, MMACHC, PIWIL3, SEC23A, SYT4, GABRA2, EIF2S3B, UTP11, CLEC4C, KIR3DL3, P2RY13, SLCO1B3-SLCO1B7, SLC19A1, KASH5, CD36, TFAP2D, NR1I3, LRIT3, AVEN, HIGD1C, LDHA, SLC7A8, LGALS3BP, OR8H2, ETS1,
TNIP3, HSFY2, ATAD1, OR2M2, ZC3H11B, TMC1, HAUS1, ATP5F1A, TAF7L, PCDHA4, CTSV, FIS1, MARCHF2, ASB14, CCDC182, UNC45A, SCML1, DSPP, ZNF547, INSIG2, ITLN1, PKIG, SF3B2, OR4D11, APOBEC3F,
FXR1, LRIF1, LACC1, ZNF475, MGAM, DPEP2NB, MTDH, GLMN, OCLN, DIO2, ESPL1, IFNK, ATCAY, SYT12, RPL26L1, CYTIP, EIF4EBP2, EFEMP2, STX4, ALDH8A1, FPR3, PYY, ZNF562, COPS3, LGALS12,
ZSCAN12, ATP11C, IPO5, LCN12, MED28, FKBPL, SULT1C4, SPINK6, SPPL2B, LSM7, EI24, SURF6, ATG101, WDR74, GMEB1, PLOD1, KPNA5, SERPINB6, TUT1, F12, LRRK2, CLEC18B, ORM1, MICAL1, ASCL3,
RAB33B, RBMS2, BARHL1, TMEM94, DNAJC19, ZNF254, DAZAP2, OR7C2, MED31, CNOT6, AHNAK, ZNF383, LONP2, MC5R, USP47, OR5D14, KLRC4-KLRK1, AASDHPPT, SLC5A12, OPRPN, TGFBR3, ATP13A5, DARS2, GPR22, IDO2,
MDFIC2, AP1AR, RPS4Y2, MYLK4, RCCD1, DPY30, FRK, LRFN3, BMX, SYNPO2L, TJP2, OR5L2, ATG4D, KRTAP20-2, TET2, LDHD, MMP13, DEFB105A, HNRNPH1, GLYATL2, RNF138, OR6C3, ANKRD22, ZNF224, CUX2,
GMNN, TAS2R20, NPIPB6, OR2A2, OR6C68, S100G, CRACR2A, UGT2B28, GPR149, NT5E, TAS2R31, HSD3B2, HLA-G, GIPC3, FGF12, TBC1D32, MDFI, WDPCP, PI4KB, FAM246B, SLC4A4, RORA, AKR1A1, ALDH16A1, RSBN1L,
MEI4, BAAT, ERBIN, XIRP2, PMS2, AIMP2, OR5W2, F5, SLC1A3, BRCC3, PPP1R26, PROX2, TRIM51G, FXN, PTPMT1, CT45A8, KRTAP3-2, RPL14, BHMT2, CATSPERT, SLC26A7, DUT, PCDHA1, IL36RN, TYRO3,
SEMA3A, ANKDD1B, CTR9, SCN3A, ZNF507, LZTS1, ECT2L, NEB, RUNX2, ZNF93, WDR82, RPL38, MESP2, ADAM18, CYP2C8, PLEKHA5, DEFB112, TUBGCP4, ZNF470, MCM8, PRPS1L1, CYP4Z1, ECM2, COPG1, CCDC12,
OR1A1, INPP4A, MYRIP, ZNG1B, ZBTB3, UBN2, PCDHA9, RGS21, MYOF, KLHL24, TLR7, CD1E, PLN, BTN3A2, PCDHA8, SIL1, OR4N5, ACSM4, OR2D3, PDZD9, IL31RA, IRGQ, VWC2L, RAD51B, BTN3A1,
XAGE2, NBPF3, SMG8, ZNF706, RASAL2, EXTL3, PCDHA11, STAMBPL1, TAS2R42, FBXO38, KLHL7, TPD52L2, ZNF705A, LDB2, VIM, PRAMEF6, ANTXRL, KRTAP2-3, SSX4, NR2C2, GOLPH3L, THEMIS, CLEC2L, FLII, UTS2,
MPHOSPH9, RPL29, ELMO2, DDC, SLC38A1, LRRTM3, CDY2A, ANO6, DCAF4L1, TATDN3, CIITA, IL27, DHX38, TCHP, UNC13B, COX7A2, GLI2, XAGE1A, PCDHB7, PARN, PHYHD1, SNX31, CDY1, TCTN1, ZDHHC7,
RNF141, NKTR, TCEAL9, MARS2, PAK4, ZNF217, SLC31A2, EXOC5, SMIM30, SERPINA9, FAM47C, HSD17B6, PSMB6, MCCD1, OR1L1, USP20, CSNK2B, ZNF212, TRIM43, GID8, AP1M1, ZC3HC1, DNALI1, SLU7, TMEM39B,
COL19A1, ITPR3, AFF3, SUMO4, OR5B3, PMEL, PSMD8, NLRP2, RPA4, PHF8, SEC62, MAP1LC3C, AGMO, TSPAN3, PCDHB15, FAF1, PDK2, MED21, OR11H7, FAM240B, C3AR1, KRTAP9-2, TOM1L1, OR9I1, METAP1,
EEF1AKMT1, LANCL2, POLR2D, FBXL7, POLI, PROSER1, ZNF474, ZNF618, SLCO1C1, PSMA8, SPCS1, MCTS1, NDUFB3, BLK, ARL6, SLC52A1, GPR19, GNAO1, AOAH, DYNC2I2, HNRNPAB, IFNL2, BRK1, GTF3C5, TMEM191B,
OR2T6, SAGE1, COL4A6, COL4A5, VNN2, TDRD15, PLEKHG7, CDH19, PIAS2, PAGE2, PAGE2B, GLTPD2, ADAD1, SPDYE11, SPDYE12, PAN3, CPM, OR13C9, MYADM, SLFN13, MYH8, OR12D1, SGCG, MACIR, SLC11A1,
IL17C, AACS, FEZ2, MANEA, RNF26, ENAM, MYADML2, SERPINB10, ZNF723, FLAD1, GPR32, GPAA1, OR2A25, KLF6, PPIG, GPR15, CT47C1, OR8K5, MIIP, OR2M3, NAGS, CASD1, MYH16, LMBRD1, ERVV-2,
EDDM3A, IGFLR1, MAGEB3, SH2D3C, NCF1, MICU3, MYH14, TMIGD2, IGSF1, SPATA46, RGPD8, DDX27, UVSSA, WDR70, DDHD2, PTX3, TRPS1, OR1K1, MEF2B, RFXANK, BORCS8-MEF2B, OLFML2A, OBP2A, ZNF546, RHOJ,
TNFAIP3, PPP2CB, SAMSN1, RERG, LRTOMT, LRRC51, MRPL42, OR5M3, PTPN22, ZNF676, UBE2E3, TRPA1, MTRES1, MAFF, CD160, ADARB1, DDX24, IFI27L1, VIL1, CRTAP, ARPC2, REC8, TMEM214, ZNF597, VRK1,
SELENOI, PCDHB16, METTL25, GRAMD1A, BCAT2, MYBL2, AP5S1, CNPY4, CDC42EP1, NMI, MGST1, PLAC1, LRRC8D, NBDY, CRCP, OTUB1, PIGL, C1GALT1C1, GTF3C6, MEF2C, RASSF9, CORO7-PAM16, PTPRA, APOL5, TSHZ1,
HOOK2, FAM151A, EFHD1, SERHL2, CNTN5, CCDC18, LIMK1, TRAPPC8, TTC24, MCAT, ROS1, HTR3D, ACMSD, SNU13, TNK2, TRAF3IP2, GALP, DEFB132, CRIPTO3, CRYM, ERVV-1, ERICH5, MS4A3, CTSB, CTHRC1,
SPDL1, ABCB1, JAM2, PRKCH, ASMT, RPS21, CCNB1, SHROOM3, TRDN, STAG2, IL3RA, OR6C74, CR2, GARIN6, ERMARD, DYNLT2, KLRC4, LRRC30, SPDYA, HLA-F, RAD17, BCKDK, IZUMO1R, SPATA31D4, SPATA31D3,
STAP1, FBXO27, SPOCK1, GFRA1, GSTO1, DLX6, SULF1, SH3BP5, CFAP141, SPZ1, SPINK1, TENT2, NENF, FAM228A, RNASE9, APOL3, TNFSF13B, RGL4, RNFT1, SETD6, MST1R, WTAP, CFH, TINAG, PDIA3,
SPATA31G1, ZNF397, TAS2R10, NANOS1, MRFAP1, ZNF791, ODAM, APBB1IP, CLN5, PCDHB2, MARK1, FDCSP, RPL32, OR13D1, UCN3, GNAT3, TSPAN6, IL17F, OR5AP2, CENPVL1, RPS10, ZNF48, M6PR, NMUR2, ACCSL,
PCNX1, ZNF320, RMND1, WWTR1, CNOT10, GLIPR1L1, KRTAP19-7, MACROH2A2, IRAG2, RPS27, OR10C1, SPATA31D1, NBEAL1, NPVF, OR9H1, NSUN7, KRTAP6-3, VPS41, POLR3F, RALGAPA2, CLDN2, TTI2, PPP1R1C, CBLN4, MGP,
TAS2R30, LY6G6F, OR5AK2, MAN2A2, A4GNT, GAGE12B, IFT43, CNIH4, XDH, PPM1E, BMAL1, KLRC3, OR8U1, KNSTRN, TRAPPC3L, TAS2R43, UGT3A1, FBXO8, SLCO1B1, IL2RA, ATP6AP1, OR8J2, FAM135A, SLFN5, PTHLH,
EPC1, GRIK5, LYZL6, RANBP17, TRIML1, OTOGL, SIN3B, FKBP14, OR4E1, BABAM2, CDC6, VN1R5, TRIM24, CLCN3, LYVE1, LYZL1, GAPT, FEZF1, ZNF575, EIF4H, ADAMTS12, PTP4A1, TMEM232, DYNC2H1, OR5M9,
OR56B1, AREG, EIF4B, GTF2E1, GCLC, COLEC11, STK31, ITSN1, SLC25A53, TMEM63B, SLC10A5, DIDO1, MTO1, CGAS, TMEM156, SLC25A16, TRIM69, SLC25A48, TRPC6, OR6N1, NLE1, ZMYND15, ZFP69B, DEFB126, PCSK1,
SPACA4, GOSR2, APCS, OR5L1, OR2B2, CNTN6, DOC2A, TYW1B, PPP1R3A, RAB5A, EFHB, SPTLC1, LYPD5, SCG2, CLCA1, RNGTT, ASF1A, DHX36, CFAP73, CAPRIN2, CDC73, KCTD3, MAP1B, OR2L5, CARHSP1,
MLPH, SLF1, MBOAT4, RNF41, EPB41L1, OR6C70, ZNF233, PI4K2B, OR2F1, ZNF462, CNPY3, DHX16, STEAP1, KPNA6, LRP12, HLA-DPA1, ASIC5, MRPS30, WNT16, RPN2, ZNF766, KIR2DS4, SPMIP7, SPART, OR1S2,
TUBG2, TAS2R7, PRDX5, FKBP3, FIGNL1, OR8G1, SLC40A1, DNAJC16, CASP9, BFAR, GLYCTK, OR2J2, CARD8, SIRPD, OR4M2B, CRYAB, SNORC, ZNF300, PTPRM, CASP14, DNAJC6, CAV1, SOWAHA, VPS72, OR6C76,
RNASE8, VPS25, FNDC3B, OTUD6A, FOXR1, OR51Q1, TM6SF1, RGS1, APLP2, GIMAP5, ARL6IP5, MED23, PPY, KIAA0319, PPP1R2B, LCE2C, PCNX4, PCDHA7, KRTAP20-3, IFIT3, CT45A7, CT45A10, RB1CC1, TRIM26, TARS3,
METTL14, SYCP2, TIPARP, HLA-DQA2, OR10J1, FPR1, MAGEB10, ANKRD37, PFDN4, UGT1A7, DHDDS, SLC45A2, CLRN1, ACSM6, FHIP2B, RBM7, MNS1, EPCAM, ESCO2, MRNIP, ANAPC16, CDK8, CHORDC1, FOXD4L1, EMC1,
GRID2, CYP4A22, CLEC6A, DACT1, ZNF518A, HACD3, RPS20, FAM229B, GALT, ZBTB1, STMN4, SMIM19, ADAMTS6, TNXB, PTBP2, SPACA3, WDR89, KLHDC10, ZNF664, TRIM49B, TRIM49C, PARP1, MYOCOS, REXO5, RBM27,
CCM2, ZKSCAN8, TCEAL1, ZNF695, UBE2NL, FAM177A1, KRTAP19-6, PCSK2, GNB5, BCAP29, MPV17L, SOS1, ATP13A3, JPT1, SLC35G4, GARS1, CBR4, C4BPA, DCN, RRH, PRAMEF4, PFKFB2, RSPH14, GPR85, TUBA8,
CASS4, CAVIN4, KCNRG, ZNF43, ENPP4, INSL4, SLC38A11, TMPRSS11A, KLB, MYH15, TICRR, PPIAL4C, ATP6AP2, CCDC169-SOHLH2, CDK5RAP1, HECTD4, CYB5R2, RHBDD2, DNM1L, CTNNA3, TRIM59, KRT222, UGT1A9, RELL1, ABCF1,
TIRAP, NOL11, PRAMEF11, MACROD2, KIF18A, LRRC17, THNSL2, AMPD1, OR4K2, SMIM10L2B, TMPRSS11B, SRFBP1, LYZ, DDX59-AS1, GGPS1, IFIT2, YBX1, UBTFL1, JMJD7, JMJD7-PLA2G4B, SLC11A2, H2AP, OR5I1, NCAPH, DTYMK,
MAPRE3, MAP1LC3A, UGT2A1, UTP14A, COG6, GRIA2, FPGT-TNNI3K, FKBP4, GPR150, SIAE, CMYA5, GCG, SOCS5, FOLH1, RBM12B, DCPH1, LTA4H, MAP2K6, TECRL, RPS27A, LCE2B, ARMS2, CD68, SFI1, CGNL1,
TMEM268, ANKLE1, HAUS5, AGK, COQ8B, UGT2B7, ANKRD6, THRSP, CLEC12A, L1TD1, NUP42, ZSCAN26, PCDHGB7, AGTR2, KRTAP5-2, ALPK3, CFAP300, BEX4, JCAD, PTPRD, SLC25A38, FOXN3, GIMAP2, CLPP, CAPN8,
LACTB2, PLEKHA8, LHFPL7, MED6, TDRD1, ZNF880, CDR2, C1QTNF3, CASP1, FGD2, SCNN1D, CFC1, NPIPB3, NPIPB4, LRRC39, NDST4, ESS2, BBS12, ZSCAN25, UMPS, FNDC7, ADGRF4, PXDNL, HLA-A, PTTG1,
BTLA, ENTHD1, GDPD4, MIS18BP1, OR4C45, SLC6A18, HEY1, ZNF79, DNTT, DNM2, TMA16, ELAVL2, NIPSNAP3B, FOLR2, ACAD9, FAM47B, NXF2B, TNFRSF13B, UNC5D, CLCA4, NCKAP1L, SMC4, TTBK1, PRRG4, IGLL5,
ZNF549, PCGF2, GATD3, PAGE5, MOCS2, ST18, NBPF19, UXT, TECTB, BCHE, SMIM42, GTF3C3, TARP, CAPNS1, EXD2, CCDC54, IDI2, APOL6, HMCN1, DNAJC15, ORAI1, ZNF532, OR12D2, SCGB2A1, OR5P3,
WDR75, OR4K14, ZFHX4, OR51E1, UFC1, ADGRG4, FBN2, RRAD, TAF5, NEBL, TRAM1L1, PHF24, KANSL3, FER1L5, ZNF2, CYP11A1, ATP6V1E1, UQCRB, TLCD3B, EYA1, OR5C1, RNF7, SOCS2, CCN4, DPRX,
NAPSA, MYOZ2, PLSCR4, GARIN1A, APELA, MYH3, CLEC1B, SRGN, EDNRB, OR2H1, OR11A1, FICD, SMARCA5, CMAS, HAVCR1, RPP14, HTD2, WWP2, G3BP2, GDNF, MYH4, CXCR1, KLHL27, JAK3, B3GNT5,
VIT, FLG2, DNAJC28, CDC123, PPIAL4A, ZNF596, ALG5, FUT3, REEP2, FIBIN, ICE1, RXFP1, HERPUD1, PPIAL4E, CTAGE15, PCBD2, SGK3, HINT1, PATL2, B2M, BNC2, COQ2, SLC39A5, COQ5, ALKBH8,
THOP1, ZNF586, REEP3, HDAC1, SLC51B, DAPK1, INPP1, SERPINB13, YEATS2, CNTN1, RCBTB1, USP26, PRKDC, MCM4, FBF1, RMND5B, ACSS3, TMED2, CFTR, RAD54B, PCDHGB1, SNTG1, CCL23, GNG2, CALCOCO2,
MADCAM1, RPL3L, LRRFIP2, TAF12, METTL22, ZNF222, PAK1IP1, SULT1A1, SLC13A1, SPINDOC, PAICS, RPAP2, PDE6G, PARG, ARRDC3, TYMS, FBXO40, TGIF2, TFAP2B, OR4N2, H3-3A, PCDHB5, OR7A17, BRSK1, STAT4,
DNAJB6, NAA60, TMEM191C, SORBS3, NME4, PLAU, GPR107, NDUFA6, GREM1, REPS2, A1CF, RSRC2, KNTC1, ZNF3, SOCS4, HHLA2, NACA, KCNH5, IDNK, RABEPK, SEC24B, CES5A, FFAR2, ZNF517, ABHD17C,
HTR3C, NLRP13, FIGN, ALDH1L1, RPSA2, GEN1, RSL24D1, SCNN1B, CARNS1, MAPK8IP3, HROB, NHERF4, GNG14, TIPE2, TNFAIP8L2-SCNM1, LAMC2, CERCAM, ZNF57, ACOT4, SLC27A2, CELA2A, ZNF100, TRIM60, DCAF15, RAB43,
SF3B1, METTL23, DBNDD2, NAA16, CDC42, ZBTB35, PTPRQ, ARHGAP9, OTX1, ZNF585A, CWF19L1, RNASE10, MAST2, PDP2, IDO1, GARIN2, MTG1, CTSS, VAMP5, SLC25A45, FUZ, GRM3, COMMD10, NUDC, SCAMP4,
SMN2, SMN1, HTR1E, RAB10, OR5BS1, RPL37, IL13RA2, EIF4A2, ELOF1, RIOK2, DMRTB1, CMC2, SHOC1, POLR3D, SLFN12L, OR2B3, ALG9, ZNF444, NCR3, HNRNPA1, STXBP1, MINDY3, E2F5, RTCA, MARVELD1,
KCNN1, TNNC1, LGMN, OR6C75, ALDH9A1, SLC22A8, SLC18A1, SLC38A3, TIMM17A, EEF1AKMT3, ZFP42, HFE, MOSPD3, APOH, ZNF875, EIF3CL, LDLR, LRRTM1, EIF1AY, GASK1B, LYPD4, DMRTC2, FCRL6, NUBP2, MDN1,
MED20, UQCRH, DSCAM, ATXN7L3B, AXDND1, ADAMTSL1, ZNF268, MS4A8, UNG, SHISAL2B, ZNF460, CRYGA, FAABTP, UGT2B4, EIF5AL1, OMD, MIURF, ZDHHC11B, PEX11G, DMD, ZNF585B, NDUFB9, DEFB130A, DEFB130B, DCLK2,
NSUN6, ARL5B, ARL14EP, OR2T1, G6PC2, CLPSL2, SORBS2, RELB, TNFAIP6, SLC1A4, CXCL8, GJA8, SPATA16, NF2, TRO, MYRFL, HIKESHI, TAS2R50, PTPRB, HTR2A, CLEC4G, TDRD3, TTC17, TMEM140, RBM4,
FZD6, MLST8, HOMER2, FGGY, MBD4, KAT14, CNEP1R1, PUF60, GOLGA8B, YJU2, SMAD4, UBR1, COMMD5, SMAD5, HEXB, N4BP2L2, ZNF548, ATP5MC2, GYPB, OR5D13, DNAJC12, CXCL12, SLC9B2, MCM5, IFNL1,
TRAF1, OR52E6, IL17RA, CD4, TMEM81, GBP7, EXOSC8, CCDC66, CBL, MECOM, MGST3, EPGN, DEFB131B, AUH, DEFB131A, EEF1AKMT4-ECE2, ACBD7, OR2D2, LY6S-AS1, BTN3A3, OR10S1, OIT3, KRTAP4-9, CHIC1, CEP126,
SPATA7, PDYN, SLITRK5, LARP1B, COPB1, RAP1A, TAS2R40, IBSP, DUSP14, DCX, ACKR1, COX6B1, EYS, RARS1, OR5M11, PTGR2, MYL6B, TMEM222, MRPS11, MRPL46, ASB5, CRB1, LGALS9C, CPLANE1, HPGDS,
P2RY10, IMPG2, MTHFD2L, OR52A1, PKD1L3, TERB2, PTPN4, BEST3, OR8A1, NSRP1, LMAN1L, OR5V1, NUDT10, PFKP, OR4Q2, ZDHHC23, CETN3, PCDHGB4, SPICP3, PPP1R17, CRISPLD1, LIPM, SLC15A5, TNFRSF11B, CCDC136,
BRIX1, ERCC6L2, SEC24D, SHQ1, DGKB, GCDH, TMEM98, GALNTL6, DCAF11, GLI3, OR4C16, ZNF283, AMBN, MRPL47, NDUFB5, KIAA1586, FOXR2, GABRG2, PPP1R12B, DMRT2, RHOBTB1, ARPC4-TTLL3, FAM168B, MYL12B, OR52I2,
ACBD5, MED24, TEC, PSMB4, CCIN, ATP5MG, SIRT5, MAT2B, MINDY4, ZSWIM8, ZNF22, SCYL2, FBXO47, ATP6V1G3, TMSB10, CLDN12, CLEC18A, CLEC18C, RPSA, TIGAR, KIFAP3, RAB19, BCL9, TET1, SCLY,
SP8, OR4N4, OR4N4C, CLEC20A, ARSL, SNCAIP, CAPN6, CD46, DCUN1D1, PPP1R42, PRR23D2, ERMN, B4GALT3, MYPN, IMPDH2, ST8SIA5, CEACAM6, FCAR, TBC1D8B, CCL18, CYLC1, CLEC1A, SMIM18, TMEM244, ERICH2,
FPR2, PAPOLA, ITGA4, NPIPB12, SLC26A4, PDGFD, PRKAB1, RRAGB, LRCH3, SSB, BICRAL, SLC37A3, MSR1, STX19, PRIM2, PHETA2, OR1L6, CNOT3, GABRA1, ACTN2, NPS, GPX2, TRAPPC12, GALNT15, DSG3,
TRAF5, IVD, IGFL2, MRFAP1L1, WFDC10A, ARMH2, AKAP4, CRTAM, CSGALNACT2, ALDH3A2, OR9G4, PCDHB9, TNFSF4, GAPDHS, PWWP3A, CFAP68, RGS5, GMNC, XRCC3, SBDS, YKT6, ARHGEF7, ZSCAN16, IZUMO2, OR4F15,
LGALS3, ABHD5, ZNF350, SLC46A1, TMEM69, ZNF891, BRMS1L, HEPACAM2, SYNE2, SDR16C5, RFC3, EYA4, FHIT, LALBA, POU5F1B, INSL5, MOV10L1, IFNB1, EHD3, OR10A3, CLNS1A, OR2K2, TEKTL1, TBR1, NR2F1,
KCNH8, BANP, OSTN, EBAG9, CEPT1, RAB6C, TMPRSS4, NOPCHAP1, DNAJB13, NSF, TEX10, ABI3BP, LRRC52, KCNK10, AP3S1, RMDN2, ZNF121, ARMH3, SPESP1, OR51L1, CAMK2B, JMY, DMGDH, POLR3K, OR4C11,
ATF7IP2, LMNB1, CFAP206, CISD1, STXBP5, WIF1, PRPSAP2, IL9, CCDC83, KIR3DL1, VSNL1, CAPZA2, ZBTB8A, ESR2, OR8U3, RHBDD1, DUSP12, CRISP3, TJAP1, CEBPZOS, DEFB105B, PCDHB8, PTMS, KCNJ1, ZNF35,
PLIN4, CEP57L1, CENPF, SLAIN2, DYNC1I2, CLDN17, C1QBP, KIF20A, LIPC, FSTL5, NVL, DZANK1, DMAP1, RGPD1, ANKK1, TNRC18, TOMM20, OR8B8, TLR3, STT3A, ACTR6, ATP1B3, ARHGAP24, LMOD1, OR51G2,
HTATSF1, GDI2, IL17B, RPL39, KCNJ8, DMAC1, GPR82, BTAF1, CD83, STRIT1, PGLYRP2, SHLD1, POLE, GTPBP2, CAPSL, METAP2, VXN, KHDC3L, USP14, AZIN1, PSEN2, CD101, MAPK6, SPATA18, DKK2,
NICN1, APOBEC2, DEFB134, ACOX3, ADPRH, UBE2D2, MKS1, DNAJB9, THAP5, PNPLA8, CCR2, POLR1B, NUDT15, SUCLA2, RIMBP2, PWWP3B, RIMKLB, ALS2, MUC15, MFAP5, POU6F2, ARHGEF18, TAAR6, PDSS2, OR5AC2,
FAM240A, SLC25A2, MIA3, PROX1, NPM2, DIABLO, SWT1, PRAP1, GLRA3, SUPT20H, GFM2, NSA2, PXMP2, MILR1, LYG1, GPRC5A, DPPA4, SMAP1, INTS10, PLEKHA3, MEPCE, DIS3L2, MYG1, COL14A1, PCDHB6,
ZNF395, MTRF1, EPHX4, PLPPR3, KBTBD11, UGT1A1, NUDT13, SMIM33, SPATA9, TEX101, MKRN2, HMOX2, CRHBP, UGT2A2, DEUP1, PRR19, ARHGEF11, ZNF737, P2RY6, MROH9, EMX1, PEX7, TRIM43B, SRSF3, TANGO6,
NANOS3, ADCY10, SLC35C1, RPS16, BPIFB4, CHCHD1, DAD1, ZNF157, CATSPERG, HIF1AN, TMEM71, FITM1, TMPRSS3, CNTNAP4, MRTO4, DPH3, ZKSCAN2, GLT8D2, HCFC2, EEF1B2, NDUFS1, NIPAL1, AP1M2, TP53BP2, WSB1,
MAGEB16, SHOC2, HSPBAP1, ZNF213, KIF18B, PPP3R1, OTULIN-DT, TMPRSS7, SLC10A2, ATN1, REG4, TBC1D22A, BOLA1, H2AC21, VHL, CCL13, CGB2, IFI27L2, TMEM17, HOXD11, PNPLA1, ANO3, RERGL, CENPC, EPG5,
ENDOG, PRORP, MSI2, MRAS, WDR88, AIG1, RPRD2, PMM1, ENPP3, UBAP1, CC2D2B, CCDC196, ZNF155, ANGPT2, UGCG, ARHGEF38, TRIM15, KXD1, ACCS, LRRC70, ZNF577, ITGB6, ANKRD55, CILK1, DMTF1,
ZBTB32, FGL2, ZNF90, CWF19L2, SERTAD3, HSPB9, NDNF, CCDC138, OR5K4, KRTAP9-1, MPP4, PSMB1, OR52P1, CUTC, TLE3, CEP162, FHL5, PDCL, TXNIP, FAM3C, MALSU1, SPMIP11, ZNF623, CCDC141, PARP8,
ASPM, GPX4, GALNT3, IRAK3, TTC1, PTCRA, CEMIP, COPS6, CEP128, DMXL1, KLRF1, ITIH1, SCUBE2, ZCCHC3, DEFB114, GCHFR, CHGA, NOX3, ZNF514, MED30, IL12RB2, FEM1C, NSG1, FGFBP1, MYOT,
UGGT1, ZNF98, DUSP19, ECSIT, GTF2E2, CSRNP3, PATE2, EPHB3, WNT2B, FOXG1, HAO1, KLK14, COL15A1, GUK1, LGALS1, DUS2, ACSS2, PTPN2, F9, CACNB3, LOX, CDX1, NOX1, PSMB3, NT5M,
TMEM278, FZD10, SCP2D1, BMP4, KPLCE, PDXDC1, OTOL1, SCAP, FASLG, GRIA4, CCDC200, VDAC2, ZNF366, RBM8A, SLC16A6, UNK, NPIPB11, CCDC179, RBM23, ALDH1B1, IL4, OR1B1, FUT4, PIWIL4, SHPRH,
OR51I1, NOP53, MALRD1, OR5K3, CDH6, FAM216A, KCNJ6, PPARGC1A, RNF146, AMY2A, NEMF, ING5, FILIP1, ANKRD31, TIGIT, MAGED2, TANK, IGIP, OR51A7, TNRC6B, RNASE12, ZNF365, NUAK1, HINFP, E2F4,
PP2D1, KIAA0408, CST9L, METTL15, GNE, KRTAP19-8, CALM1, TRIM40, MORF4L2, OR10A5, TRMT11, MGAT4C, PRSS23, ZSCAN5B, SAP30BP, RECQL5, RBMY1D, TP53I13, ZNF765, EPN2, HTR4, TAF8, CCND3, AP3M1, PSMD1,
EHF, DLK2, DENND1C, COX18, WDR49, ART4, PUS1, PSPN, SFT2D1, RAMP2, CDH18, LRGUK, DHODH, GAS2L1, CXXC4, ERLIN2, NMS, DDX56, ATL1, RANBP6, LYZL2, ENTREP1, TGFB2, E2F7, PRAMEF2,
HTR3A, PNLDC1, IRF2-DT, TARS2, SCGB1D4, PCDHGB3, CPNE1, CNDP2, SLC23A1, ZNF581, ZNF580, IQGAP1, CD72, NUDT17, OR6A2, TMEM39A, POGLUT1, SLC7A13, KCNA10, CDKAL1, OR51F2, ATXN1L, RAB4B, KRTAP19-4, HSD3B1,
GCM1, SH3D19, ADH1B, CUBN, ST6GALNAC1, IFITM2, TRIM64, AMHR2, TSLP, ZNF225, SENP6, PM20D2, PNRC1, UGT3A2, NOTCH2, HOXC6, GPR83, CLRN3, BNIP1, LHX8, TMEM52B, P4HTM, EED, GPR171, ATP6V1G2,
SMPDL3A, FABP4, ANKRD26, PRAMEF1, EIF5, CCDC169, NDUFB1, DLEC1, MTFP1, SART3, RHOXF2, SETD9, MASTL, PLEKHJ1, LAMA2, SAP30, GARIN3, HSD17B11, ORAI2, IMMP1L, ADAP2, TEFM, KRT35, KIF5A, TSR2,
BIVM-ERCC5, BIVM, POGLUT2, SLC9A4, CASQ2, PCDHB10, EFHC2, KDM4F, TXLNB, IGF1, HSD17B2, SMKR1, IST1, CERKL, RHOT1, WASHC4, USP45, SLC7A2, VTA1, LMOD3, TFF2, SCAND3, SLC25A15, ENSA, PCDHGA2

Gene list: HOXB13
homeobox B13. This gene encodes a transcription factor that belongs to the homeobox gene family. Genes of this family are highly conserved among vertebrates and essential for vertebrate embryonic development. This gene has been implicated to play a role in fetal skin development and cutaneous regeneration. In mice, a similar gene was shown to exhibit temporal and spatial colinearity in the main body axis of the embryo, but was not expressed in the secondary axes, which suggests functions in body patterning along the axis. This gene and other HOXB genes form a gene cluster at chromosome the 17q21-22 region. [provided by RefSeq, Jul 2008] (NCBI Entrez Gene Database, 10481)
Link: https://ncbi.nlm.nih.gov/gene/10481
